Organism: Mus musculus
Source: Enrichr library Azimuth 2023
Set type: marker genes of a cell type
Resource: https://azimuth.hubmapconsortium.org/

Genes (9):
Chgb Garnl3 Gm10635 Gm28175 Hs3st4 Kcnc2 Kctd16 Ntm Pou3f2

Gene list: Mouse Motor Cortex-cluster-Pou3f2+ Layer 6 Glutamatergic Neuron, Corticothalamic-Projecting
